ICD10:G93
Homo sapiens, DISEASES (Jensen lab), knowledge channel; confidence from 1 to 5

Genes annotated directly (2):
- PRNP (prion protein (Kanno blood group)): confidence 4, AmyCo | confidence 5, MedlinePlus
- MAPT (microtubule associated protein tau): confidence 4, AmyCo | confidence 5, MedlinePlus

Genes annotated directly: confidence 4, UniProtKB-KW (358):
AARS1, ABCA2, ACBD5, ACBD6, ACER3, ACTB, ACTL6B, ADAM22, ADRA2B, ADSL, AFG2A, AFG2B, AFG3L2, AGO1, AIMP2, ALG14, ANO3, AOPEP, AP2M1, AP3B2, ARFGEF1, ARHGEF9, ARSA, ARSB, ARV1,
ASAH1, ATIC, ATP11A, ATP1A1, ATP2A2, ATP5MC3, ATP6AP2, ATP6V0A1, ATP6V0C, ATP6V1A, ATXN10, ATXN7, ATXN7-2, BCAP31, BCKDK, BEAN1, CACNA1B, CACNA1C, CACNA1D, CACNA1E, CACNA1G, CACNA2D1, CACNA2D2, CAD, CASR,
CCDC88A, CCDC88C, CDK19, CELF2, CERS1, CHD5, CHKA, CILK1, CIZ1, CLCN3, CLDN11, CLN5, CLN8, CLPB, CNNM2, CNP, CNPY3, CNTN2, CNTNAP2, COL6A3, CPA6, CPLX1, CPSF3, CRELD1, CSNK2B,
CUL3, CUX2, CYFIP2, DAB1, DAGLA, DALRD3, DCX, DEAF1, DEGS1, DENND5A, DHDDS, DIAPH1, DLL1, DMXL2, DOCK7, DRD5, EEF1A2, EEF2, EIF2AK2, EIF2S3, ELOVL4, ELOVL5, EML1, EPRS1, EXOC7,
EXOC8, EXT2, FA2H, FAR1, FAT2, FBP2, FBXO28, FGF12, FGF13, FGF14, FITM2, FLVCR1, FRRS1L, FZR1, GABBR2, GABRA2, GABRA3, GABRA5, GABRB2, GAD1, GAL, GALC, GLS, GLUL, GNAI1,
GNAL, GNAO1, GON7, GOSR2, GOT2, GRIA2, GRIK2, GRIN1, GRIN2A, GRIN2B, GRIN2D, GRM1, GRM7, GSX2, GUF1, HCN2, HCN4, HDAC4, HID1, HIKESHI, HNRNPU, HPCA, HSPD1, HTRA2, HYCC1,
IER3IP1, IRF2BPL, ITPR1, KCNA2, KCNA4, KCNC1, KCNC2, KCNC3, KCND2, KCND3, KCNH1, KCNH5, KCNJ10, KCNK4, KCNMA1, KCNN2, KCNT2, KCTD17, KCTD7, KIF5A, KMT2B, LAGE3, LMNB2, LNPK, MAL,
MARCHF6, MAST3, MDH2, MECR, MED11, MEF2C, MME, MT-ND1, MT-ND4, MT-ND6, MTHFS, MTOR, NACC1, NAGA, NAPB, NARS1, NBEA, NCDN, NECAP1, NEUROD2, NKX6-2, NR4A2, NRROS, NSF, NSRP1,
NTRK2, NUP107, NUP133, NUP54, OSGEP, OTUD6B, OXR1, P4HTM, PACS2, PAK1, PARS2, PCDH12, PCDH19, PHF21A, PHF6, PI4K2A, PIGB, PIGF, PIGH, PIGK, PIGN, PIGP, PIGQ, PIGS, PIGT,
PIGU, PLA2G6, PLD3, PLEKHG2, PLPBP, PNPO, PNPT1, POLG, POLR1A, POLR1C, POLR3K, PPFIBP1, PPP2R2B, PPP3CA, PRDM8, PRICKLE2, PRKCG, PSAP, PTPN23, PUM1, PYCR2, RAPGEF2, RARS1, RBMX, RHOBTB2,
RNF13, RNF2, RNF220, ROGDI, RORA, RORB, RTN4IP1, SAMD12, SARS1, SCAF4, SCN3A, SCYL1, SEMA6B, SEPSECS, SETD1A, SETD1B, SGCE, SHQ1, SIK1, SLC13A5, SLC18A2, SLC1A2, SLC1A4, SLC30A10, SLC31A1,
SLC32A1, SLC35A2, SLC35A3, SLC35B2, SLC38A3, SLC39A14, SLC45A1, SLC6A1, SLC7A6OS, SLC9A6, SNF8, SNIP1, SNX14, SPTAN1, SRPX2, ST3GAL3, ST3GAL5, STUB1, SUMF1, SUOX, SV2A, SYN1, SYNJ1, SZT2, TBP,
TCF4, TCP1, TDP2, TGM6, THAP11, TIAM1, TIMM50, TIMM8A, TMEM106B, TMEM151A, TMEM163, TMEM222, TMEM240, TMEM63A, TNRC6A, TOR1A, TP53RK, TPP1, TPRKB, TRAK1, TRAPPC10, TRAPPC2L, TRAPPC6B, TRPC3, TRPM3,
TSC1, TSC2, TSPOAP1, TTBK2, TUBB4A, TUBGCP2, UBA5, UFM1, UFSP2, UGDH, UGP2, USP25, USP7, VARS1, VPS11, VPS13A, VPS16, VPS41, VPS50, VPS53, WARS2, WASF1, WDR4, WDR45B, WDR73,
YEATS2, YIPF5, YRDC, YWHAG, ZEB2, ZFHX3, ZNF526, ZNHIT3

Genes annotated directly: confidence 5, MedlinePlus (91):
- ABCD1 (ATP binding cassette subfamily D member 1)
- ADGRG1 (adhesion G protein-coupled receptor G1)
- AHI1 (Abelson helper integration site 1)
- ALG3 (ALG3 alpha-1,3- mannosyltransferase)
- APTX (aprataxin)
- ARL13B (ARF like GTPase 13B)
- ASTN2 (astrotactin 2)
- ATM (ATM serine/threonine kinase)
- B9D1 (B9 domain containing 1)
- B9D2 (B9 domain containing 2)
- C2CD3 (C2 domain containing 3 centriole elongation regulator)
- CABP4 (calcium binding protein 4)
- CARF (calcium responsive transcription factor)
- CC2D2A (coiled-coil and C2 domain containing 2A)
- CCM2 (CCM2 scaffold protein)
- CEP104 (centrosomal protein 104)
- CEP120 (centrosomal protein 120)
- CEP290 (centrosomal protein 290)
- CEP41 (centrosomal protein 41)
- CFDP1 (chromatin remodeling protein CFDP1)
- CHMP2B (charged multivesicular body protein 2B)
- COL4A1 (collagen type IV alpha 1 chain)
- CPLANE1 (ciliogenesis and planar polarity effector complex subunit 1)
- CRH (corticotropin releasing hormone)
- CSF1R (colony stimulating factor 1 receptor)
- CSPP1 (centrosome and spindle pole associated protein 1)
- DCC (DCC netrin 1 receptor)
- FOXC1 (forkhead box C1)
- FOXG1 (forkhead box G1)
- FXN (frataxin)
- GRN (granulin precursor)
- HEPACAM (hepatic and glial cell adhesion molecule)
- HPSE2 (heparanase 2 (inactive))
- IFT172 (intraflagellar transport 172)
- IGSF9B (immunoglobulin superfamily member 9B)
- INPP5E (inositol polyphosphate-5-phosphatase E)
- IRAG1 (inositol 1,4,5-triphosphate receptor associated 1)
- JRK (Jrk helix-turn-helix protein)
- KARS1 (lysyl-tRNA synthetase 1)
- KATNIP (katanin interacting protein)
- KCNA1 (potassium voltage-gated channel subfamily A member 1)
- KCNK5 (potassium two pore domain channel subfamily K member 5)
- KIAA0586 (KIAA0586)
- KIF7 (kinesin family member 7)
- KRIT1 (KRIT1 ankyrin repeat containing)
- MECP2 (methyl-CpG binding protein 2)
- MEF2D (myocyte enhancer factor 2D)
- MICAL1 (microtubule associated monooxygenase, calponin and LIM domain containing 1)
- MKS1 (MKS transition zone complex subunit 1)
- MLC1 (modulator of VRAC current 1)
- MPPED2 (metallophosphoesterase domain containing 2)
- NOTCH3 (notch receptor 3)
- NPHP1 (nephrocystin 1)
- NRP1 (neuropilin 1)
- NTN1 (netrin 1)
- OFD1 (OFD1 centriole and centriolar satellite protein)
- PDCD10 (programmed cell death 10)
- PDE6D (phosphodiesterase 6D)
- PIK3R5 (phosphoinositide-3-kinase regulatory subunit 5)
- PLCE1 (phospholipase C epsilon 1)
- POC1B (POC1 centriolar protein B)
- PRDM16 (PR/SET domain 16)
- RAD51 (RAD51 recombinase)
- RANBP2 (RAN binding protein 2)
- RNASET2 (ribonuclease T2)
- RNF213 (ring finger protein 213)
- RPGRIP1L (RPGRIP1 like)
- SACS (sacsin molecular chaperone)
- SETX (senataxin)
- SLC19A3 (solute carrier family 19 member 3)
- SLC24A3 (solute carrier family 24 member 3)
- SMARCA4 (SWI/SNF related BAF chromatin remodeling complex subunit ATPase 4)
- SMARCB1 (SWI/SNF related BAF chromatin remodeling complex subunit B1)
- SUGCT (succinyl-CoA:glutarate-CoA transferase)
- SYNE1 (spectrin repeat containing nuclear envelope protein 1)
- TCTN1 (tectonic family member 1)
- TCTN2 (tectonic family member 2)
- TCTN3 (tectonic family member 3)
- TMEM107 (transmembrane protein 107)
- TMEM138 (transmembrane protein 138)
- TMEM216 (transmembrane protein 216)
- TMEM231 (transmembrane protein 231)
- TMEM237 (transmembrane protein 237)
- TMEM67 (transmembrane protein 67)
- TTC21B (tetratricopeptide repeat domain 21B)
- TUBB2B (tubulin beta 2B class IIb)
- XRCC1 (X-ray repair cross complementing 1)
- YAP1 (Yes1 associated transcriptional regulator)
- ZIC1 (Zic family zinc finger 1)
- ZIC4 (Zic family zinc finger 4)
- ZNF423 (zinc finger protein 423)

Genes annotated directly: confidence 5, MedlinePlus | confidence 4, UniProtKB-KW (83):
AIMP1, ALDH7A1, ALG13, ARX, ASPA, ATN1, ATP1A2, ATP1A3, ATXN1, ATXN2, ATXN3, BRAT1, CACNA1A, CACNA1H, CACNB4, CDKL5, CHD2, CHRNA2, CHRNA4, CHRNB2, CLCN2, CSTB, DEPDC5, DNM1, EFHC1,
EIF2B1, EIF2B2, EIF2B3, EIF2B4, EIF2B5, EPM2A, GABRA1, GABRB1, GABRB3, GABRD, GABRG2, GCH1, GFAP, GJC2, HCN1, ITPA, KCNB1, KCNQ2, KCNQ3, KCNT1, LGI1, LMNB1, NHLRC1, NOP56, NPRL2,
NPRL3, PHACTR1, PIGA, PLCB1, PLP1, PNKD, PNKP, POLR3A, POLR3B, PRICKLE1, PRKRA, PRRT2, QARS1, RELN, SCARB2, SCN1A, SCN1B, SCN2A, SCN8A, SCN9A, SLC12A5, SLC25A22, SLC2A1, SLC6A3, SMC1A,
SPR, STX1B, STXBP1, TAF1, TBC1D24, TH, THAP1, WWOX

Genes annotated directly: confidence 4, AmyCo (9):
- APCS (amyloid P component, serum)
- APOE (apolipoprotein E)
- APP (amyloid beta precursor protein)
- C1QA (complement C1q A chain)
- C1QB (complement C1q B chain)
- C1QC (complement C1q C chain)
- C3 (complement C3)
- YWHAE (tyrosine 3-monooxygenase/tryptophan 5-monooxygenase activation protein epsilon)
- YWHAZ (tyrosine 3-monooxygenase/tryptophan 5-monooxygenase activation protein zeta)
